Organism: Mus musculus
Source: Mouse Genome Informatics, Mammalian Phenotype annotations of single-gene genotypes

Genes whose perturbation gives this phenotype (119):
- Arid1b (AT-rich interaction domain 1B): Arid1b<em1Iha>/Arid1b<+> PMID:28867767
- Grn (granulin): Grn<tm1Blrl>/Grn<tm1Blrl> PMID:22062772
- Grin3b (glutamate receptor, ionotropic, NMDA3B): Grin3b<tm1Yaha>/Grin3b<tm1Yaha> PMID:17880385
- Lrrc7 (leucine rich repeat containing 7): Lrrc7<Tg(Myl2-TSPYL)1Sich>/Lrrc7<Tg(Myl2-TSPYL)1Sich> PMID:31582721; Lrrc7<Tg(Myl2-TSPYL)1Sich>/Lrrc7<+> PMID:31582721
- Tmprss9 (transmembrane protease, serine 9): Tmprss9<tm1.3Hzo>/Tmprss9<tm1.3Hzo> PMID:31943016
- Crebbp (CREB binding protein): Crebbp<tm2Pkb>/Crebbp<tm2Pkb> PMID:26730956
- Ccdc28b (coiled coil domain containing 28B): Ccdc28b<em1Jlba>/Ccdc28b<em1Jlba> PMID:35653384
- Npas3 (neuronal PAS domain protein 3): Npas3<tm1Slm>/Npas3<tm1Slm> PMID:15347806
- Trpm2 (transient receptor potential cation channel, subfamily M, member 2): Trpm2<tm1Yamo>/Trpm2<tm1Yamo> PMID:26311765
- Pak2 (p21 (RAC1) activated kinase 2): Pak2<Gt(OST104058)Lex>/Pak2<+> PMID:30134165
- Nlgn4l (neuroligin 4-like): Nlgn4l<Gt(XST093)Byg>/Nlgn4l<Gt(XST093)Byg> PMID:18227507
- Mbd5 (methyl-CpG binding domain protein 5): Mbd5<Gt(Ayu21-B205)Imeg>/Mbd5<+> PMID:25001218
- Chrnb2 (cholinergic receptor nicotinic beta 2 subunit): Chrnb2<tm1Jpc>/Chrnb2<tm1Jpc> PMID:12876201
- Pde11a (phosphodiesterase 11A): Pde11a<tm1Dgen>/Pde11a<tm1Dgen> PMID:20404172
- Esr1 (estrogen receptor 1 (alpha)): Esr1<tm1.1(cre)And>/Esr1<+> PMID:24739975
- Vps13a (vacuolar protein sorting 13A): Vps13a<tm1Asan>/Vps13a<tm1Asan> PMID:15686477
- Fmr1 (fragile X messenger ribonucleoprotein 1): Fmr1<tm1Usdn>/Y PMID:21220020; Fmr1<tm1Cgr>/Y PMID:21364941
- Eif4g1 (eukaryotic translation initiation factor 4, gamma 1): Eif4g1<em1Bjbl>/Eif4g1<em1Bjbl> PMID:31999954
- Eif4ebp2 (eukaryotic translation initiation factor 4E binding protein 2): Eif4ebp2<tm1Klan>/Eif4ebp2<tm1Klan> PMID:23172145
- Ptger1 (prostaglandin E receptor 1 (subtype EP1)): Ptger1<tm1Sna>/Ptger1<tm1Sna> PMID:16247016
- Crebrf (CREB3 regulatory factor): Crebrf<Gt(YHD319)Byg>/Crebrf<Gt(YHD319)Byg> PMID:23071095
- Cadps2 (Ca2+-dependent activator protein for secretion 2): Cadps2<tm1Tfr>/Cadps2<tm1Tfr> PMID:17380209
- Scn1a (sodium channel, voltage-gated, type I, alpha): Scn1a<tm1Wac>/Scn1a<+> PMID:22914087
- Ehmt1 (euchromatic histone methyltransferase 1): Ehmt1<tm1Yshk>/Ehmt1<+> PMID:19896504
- Gng8 (guanine nucleotide binding protein (G protein), gamma 8): Gng8<tm1(tTA)Rtir>/Gng8<tm1(tTA)Rtir> PMID:23836683
- Gnao1 (guanine nucleotide binding protein, alpha O): Gnao1<tm1Lbi>/Gnao1<tm1Lbi> PMID:9501252
- Nipal3 (NIPA-like domain containing 3): Nipal3<tm1Pbfd>/Nipal3<tm1Pbfd> PMID:19738379
- Mchr1 (melanin-concentrating hormone receptor 1): Mchr1<tm1Lex>/Mchr1<tm1Lex> PMID:15988472
- Chd8 (chromodomain helicase DNA binding protein 8): Chd8<tm2.1Kei>/Chd8<+> PMID:27602517; Chd8<tm1Kei>/Chd8<+> PMID:27602517
- Dlg4 (discs large MAGUK scaffold protein 4): Dlg4<tm2.1Grnt>/Dlg4<tm2.1Grnt> PMID:20952458; Dlg4<tm1.1Tdoi>/Dlg4<tm1.1Tdoi> PMID:23268962
- Sh3rf2 (SH3 domain containing ring finger 2): Sh3rf2<tm1Zhxu>/Sh3rf2<+> PMID:30540932
- Dlgap1 (DLG associated protein 1): Dlgap1<tm1Grnt>/Dlgap1<tm1Grnt> PMID:29396406; Dlgap1<tm1Grnt>/Dlgap1<+> PMID:29396406
- Avpr1a (arginine vasopressin receptor 1A): Avpr1a<tm1Sbhu>/Avpr1a<tm1Sbhu> PMID:14647484
- Atp1a2 (ATPase, Na+/K+ transporting, alpha 2 polypeptide): Atp1a2<tm1.1Tmklh>/Atp1a2<+> PMID:26911348
- Prss12 (serine protease 12 neurotrypsin (motopsin)): Prss12<tm1Mits>/Prss12<tm1Mits> PMID:20092579
- Tsc2 (TSC complex subunit 2): Tsc2<tm1Tno>/Tsc2<+> PMID:23250422; Tsc2<tm1Djk>/Tsc2<+> PMID:25155956
- Syn2 (synapsin II): Syn2<tm1Pggd>/Syn2<tm1Pggd> PMID:23280234
- Shank3 (SH3 and multiple ankyrin repeat domains 3): Shank3<tm1Yhj>/Shank3<tm1Yhj> PMID:21558424; Shank3<tm1.1Pfw>/Shank3<+>; Shank3<tm1.2Bux>/Shank3<+> PMID:21167025; 8 more
- Vrk3 (vaccinia related kinase 3): Vrk3<Gt(YTA189)Byg>/Vrk3<Gt(YTA189)Byg> PMID:28899869
- Maoa (monoamine oxidase A): Maoa<Tg(H2-K1-Ifnb1)8Seif>/Y PMID:7792602
- Atp2b1 (ATPase, Ca++ transporting, plasma membrane 1): Atp2b1<Tg(Thy1-CHMP2B*)1Rene>/Atp2b1<Tg(Thy1-CHMP2B*)1Rene> PMID:27329763
- Adcy3 (adenylate cyclase 3): Adcy3<tm1Drs>/Adcy3<tm1Drs> PMID:26868444
- L1cam (L1 cell adhesion molecule): L1cam<tm1(tTA)Msch>/L1cam<+> PMID:26079769
- C9orf72 (C9orf72, member of C9orf72-SMCR8 complex): C9orf72<tm1Lagi>/C9orf72<tm1Lagi> PMID:27112497
- Slc18a3 (solute carrier family 18 (vesicular monoamine), member 3): Slc18a3<tm1Mca>/Slc18a3<tm1Mca> PMID:16950158; Slc18a3<tm1Mca>/Slc18a3<+> PMID:16950158
- Gria4 (glutamate receptor, ionotropic, AMPA4 (alpha 4)): Gria4<tm1Yfkk>/Gria4<tm1Yfkk> PMID:20662939
- Wfs1 (wolframin ER transmembrane glycoprotein): Wfs1<tm1Yoka>/Wfs1<tm1Yoka> PMID:18343518
- Crhr2 (corticotropin releasing hormone receptor 2): Crhr2<tm1Mpsp>/Crhr2<tm1Mpsp> PMID:20610744
- Csk (c-src tyrosine kinase): Csk<tm1Sor>/Csk<+> PMID:22348736
- Gria1 (glutamate receptor, ionotropic, AMPA1 (alpha 1)): Gria1<tm1Rsp>/Gria1<tm1Rsp> PMID:15344919; Gria1<tm1Erk>/Gria1<tm1Erk> PMID:15344919
- Disc1 (disrupted in schizophrenia 1): Disc1<tm1Kozo>/Disc1<tm1Kozo> PMID:21903668; Disc1<m1H>/Disc1<m1H> PMID:26728762
- Syn3 (synapsin III): Syn3<tm1Pggd>/Syn3<tm1Pggd> PMID:23280234
- Arhgap32 (Rho GTPase activating protein 32): Arhgap32<tm1Taki>/Arhgap32<tm1Taki> PMID:26979507
- Arx (aristaless related homeobox): Arx<tm5Kki>/Y PMID:28602636; Arx<tm4Kki>/Y PMID:28602636
- Trap1 (TNF receptor-associated protein 1): Trap1<em1Iimcb>/Trap1<em1Iimcb> PMID:39333440
- Ucn3 (urocortin 3): Ucn3<tm1.1Jde>/Ucn3<tm1.1Jde> PMID:20610744
- Oxtr (oxytocin receptor): Oxtr<tm1.1Knis>/Oxtr<tm1.1Knis> PMID:16249339; Oxtr<tm1.2Wsy>/Oxtr<tm1.2Wsy> PMID:18356275
- Cpap (centrosome assembly and centriole elongation protein): Cpap<tm1a(EUCOMM)Wtsi>/Cpap<tm1a(EUCOMM)Wtsi> PMID:23166506
- Slc9a9 (solute carrier family 9 (sodium/hydrogen exchanger), member 9): Slc9a9<tm2d(KOMP)Wtsi>/Slc9a9<tm2d(KOMP)Wtsi> PMID:29362376
- Grpr (gastrin releasing peptide receptor): Grpr<tm1Wada>/Y PMID:9345264
- Apba2 (amyloid beta precursor protein binding family A member 2): Apba2<tm1Tsuz>/Apba2<tm1Tsuz> PMID:19420255
- Nbea (neurobeachin): Nbea<Tg(GH1)240BNec>/Nbea<+> PMID:23153818
- Nexmif (neurite extension and migration factor): Nexmif<tm1(KOMP)Wtsi>/Y PMID:31704787
- Gprasp2 (G protein-coupled receptor associated sorting protein 2): Gprasp2<tm1.1Jpe>/Y PMID:30926797
- En2 (engrailed 2): En2<tm1Alj>/En2<tm1Alj> PMID:16935268
- Tbr1 (T-box brain transcription factor 1): Tbr1<tm1Jlr>/Tbr1<+> PMID:24441682
- Dock7 (dedicator of cytokinesis 7): Dock7<mnlt>/Dock7<mnlt> PMID:19202056
- Cttnbp2 (cortactin binding protein 2): Cttnbp2<em1Yph>/Cttnbp2<em1Yph> PMID:32492416
- Tsc1 (TSC complex subunit 1): Tsc1<tm1Hin>/Tsc1<+> PMID:23250422
- Rln3 (relaxin 3): Rln3<tm1Lex>/Rln3<tm1Lex> PMID:19416195
- Nfix (nuclear factor I/X): Nfix<tm1.1Rmg>/Nfix<+> PMID:30503862
- Kdm5c (lysine demethylase 5C): Kdm5c<tm1.2Yshi>/Y PMID:26804915
- Mecp2 (methyl CpG binding protein 2): Mecp2<tm1Hzo>/Y PMID:12160743; Mecp2<tm1.1Bird>/Y PMID:18321865; Mecp2<tm1Bird>/Y PMID:18321864; 1 more
- Itpr3 (inositol 1,4,5-triphosphate receptor 3): Itpr3<tf>/Itpr3<tf> PMID:17559418
- Srgap3 (SLIT-ROBO Rho GTPase activating protein 3): Srgap3<tm1.1Zi>/Srgap3<tm1.1Zi> PMID:22820399
- Pink1 (PTEN induced putative kinase 1): Pink1<tm1.1Wrst>/Pink1<tm1.1Wrst> PMID:22265660
- Src (src proto-oncogene, non-receptor tyrosine kinase): Src<inl>/Src<inl> PMID:26464974
- Grin1 (glutamate receptor, ionotropic, NMDA1 (zeta 1)): Grin1<tm1Bhk>/Grin1<tm1Bhk> PMID:10481908; Grin1<tm1.1Ese>/Grin1<tm1.1Ese> PMID:19776282; Grin1<Rgsc174>/Grin1<+> PMID:20345915; 1 more
- Il6 (interleukin 6): Il6<tm1Poli>/Il6<tm1Poli> PMID:9875345; Il6<tm1Poli>/Il6<tm1Poli> PMID:11006436
- Crtc1 (CREB regulated transcription coactivator 1): Crtc1<Gt(XK522)Byg>/Crtc1<Gt(XK522)Byg> PMID:22592058
- Nrcam (neuronal cell adhesion molecule): Nrcam<tm1Gmt>/Nrcam<tm1Gmt> PMID:19540269
- Zfp521 (zinc finger protein 521): Zfp521<tm1Nohk>/Zfp521<tm1Nohk> PMID:24676388
- Kif3b (kinesin family member 3B): Kif3b<tm1Noh>/Kif3b<+> PMID:31746486
- Nat8l (N-acetyltransferase 8-like): Nat8l<tm1Atni>/Nat8l<tm1Atni> PMID:22940080
- Dlgap2 (DLG associated protein 2): Dlgap2<tm1.1Ssfg>/Dlgap2<tm1.1Ssfg> PMID:25071926
- Cacna1c (calcium channel, voltage-dependent, L type, alpha 1C subunit): Cacna1c<tm2Itl>/Cacna1c<+> PMID:21878566
- Syn1 (synapsin I): Syn1<tm1Pggd>/Syn1<tm1Pggd> PMID:23280234
- Cbarp (calcium channel, voltage-dependent, beta subunit associated regulatory protein): Cbarp<tm1.1Yamo>/Cbarp<tm1.1Yamo> PMID:26136667
- Gnpat (glyceronephosphate O-acyltransferase): Gnpat<tm1Just>/Gnpat<tm1Just> PMID:31412538
- Nlgn1 (neuroligin 1): Nlgn1<em1Taku>/Nlgn1<+> PMID:28841651
- Nlgn3 (neuroligin 3): Nlgn3<tm1Sud>/Y PMID:17823315; Nlgn3<tm1Bros>/Nlgn3<tm1Bros> PMID:19243448
- Galr3 (galanin receptor 3): Galr3<tm1Lex>/Galr3<tm1Lex> PMID:24782539
- Myg1 (melanocyte proliferating gene 1): Myg1<tm1Mphi>/Myg1<tm1Mphi> PMID:19818808
- Rnf180 (ring finger protein 180): Rnf180<tm1.1Jaru>/Rnf180<tm1.1Jaru> PMID:23926250
- Oprm1 (opioid receptor, mu 1): Oprm1<tm1Kff>/Oprm1<tm1Kff> PMID:20503133
- Pten (phosphatase and tensin homolog): Pten<tm1Rps>/Pten<+> PMID:19208814; Pten<tm1Engc>/Pten<tm1Engc> PMID:24470394; Pten<tm1Rps>/Pten<+> PMID:25561290
- Mapk8ip2 (mitogen-activated protein kinase 8 interacting protein 2): Mapk8ip2<tm1.1Gol>/Mapk8ip2<tm1.1Gol> PMID:21048139
- Lrrtm1 (leucine rich repeat transmembrane neuronal 1): Lrrtm1<tm1.1Jaru>/Lrrtm1<tm1.1Jaru> PMID:21818371
- Lpar5 (lysophosphatidic acid receptor 5): Lpar5<tm1Zcv>/Lpar5<tm1Zcv> PMID:23039190
- Arhgef10 (Rho guanine nucleotide exchange factor 10): Arhgef10<tm1.1Ssfg>/Arhgef10<tm1.1Ssfg> PMID:29456827
- Scn2a (sodium channel, voltage-gated, type II, alpha): Scn2a<em1Gsp>/Scn2a<+> PMID:34156984
- Csmd3 (CUB and Sushi multiple domains 3): Csmd3<em1Yawa>/Csmd3<em1Yawa> PMID:35245678
- Stx1a (syntaxin 1A (brain)): Stx1a<tm1Tfuj>/Stx1a<tm1Tfuj> PMID:20576034; Stx1a<tm1Tfuj>/Stx1a<+> PMID:20576034
- Nrxn2 (neurexin II): Nrxn2<tm1Sud>/Nrxn2<tm1Sud> PMID:25423136
- Lrfn2 (leucine rich repeat and fibronectin type III domain containing 2): Lrfn2<tm1.1Jaru>/Lrfn2<tm1.1Jaru> PMID:28604739
- Srr (serine racemase): Srr<rgsc1872>/Srr<rgsc1872> PMID:19483194
- Reln (reelin): Reln<rl>/Reln<+> PMID:25845740
- Oxt (oxytocin): Oxt<tm1Zuk>/Oxt<tm1Zuk> PMID:10888874
- Brinp1 (bone morphogenic protein/retinoic acid inducible neural specific 1): Brinp1<tm1Imts>/Brinp1<tm1Imts> PMID:24528488; Brinp1<tm1.1Pib>/Brinp1<tm1.1Pib> PMID:27042284
- Slc6a4 (solute carrier family 6 (neurotransmitter transporter, serotonin), member 4): Slc6a4<tm1Kpl>/Slc6a4<+> PMID:19208814
- Bckdk (branched chain ketoacid dehydrogenase kinase): Bckdk<Gt(OST79912)Lex>/Bckdk<Gt(OST79912)Lex> PMID:27912058
- Grin2b (glutamate receptor, ionotropic, NMDA2B (epsilon 2)): Grin2b<tm1.1(Grin2a)Bjha>/Grin2b<tm1.1(Grin2a)Bjha> PMID:22153375
- tmgc10: tmgc10/tmgc10 PMID:17629744
- Pde10a (phosphodiesterase 10A): Pde10a<tm1(tTA)Yoko>/Pde10a<tm1(tTA)Yoko> PMID:18088367
- Prex1 (phosphatidylinositol-3,4,5-trisphosphate-dependent Rac exchange factor 1): Prex1<tm1Hcew>/Prex1<tm1Hcew> PMID:26621702
- Avpr1b (arginine vasopressin receptor 1B): Avpr1b<tm1Wsy>/Avpr1b<tm1Wsy> PMID:12399951
- Prickle1 (prickle planar cell polarity protein 1): Prickle1<em1Yzou>/Prickle1<em1Yzou> PMID:34597683; Prickle1<em1Yzou>/Prickle1<+> PMID:34597683
- Mdk (midkine): Mdk<tm1Tmu>/Mdk<tm1Tmu> PMID:19217924
- Shank2 (SH3 and multiple ankyrin repeat domains 2): Shank2<tm1.1Tmb>/Shank2<tm1.1Tmb> PMID:22699619; Shank2<tm1Mgle>/Shank2<tm1Mgle> PMID:22699620

Further genes annotated to more specific terms (57):
Slitrk4, Map6, Gigyf1, Mir592, Iqsec2, Wwox, Dlgap4, Elfn2, Gabrb3, Lrtm2, Kptn, Sipa1l1, Taok1, Chmp4c, Trim67, Pcdh9, Svbp, Ube3a, Ncoa7, Cmya5, Nsf, Trappc9, Hnrnph2, Maged1, Slc24a3,
Tcf20, Sctr, Syngap1, Pogz, Cacng8, Frrs1l, Cul3, Adnp, Wdr45, Eid1, Dyrk1a, Camk2a, Supt16, Mir501, Tafa3, Hivep2, Srpx2, Phf6, Dnajc30, Frmd5, Spock3, Rab39b, Tcf4, Cntnap2, Pcm1,
Phf21b, Klhl17, Bex3, Myt1l, Cdkl5, Miga2, Pianp

Phenotype: abnormal social investigation
altered behavior of animals to approach and examine conspecifics
Identifier: MP:0001360
Parent terms: is a abnormal social/conspecific interaction behavior
Child terms with annotated genes: abnormal response to social novelty (51); abnormal social recognition (18); decreased social investigation (37)
